# FOSL2 (FOS like 2, AP-1 transcription factor subunit)

Organism: Homo sapiens
Source: ChEA3 tissue library, circulatory
Content: genes co-expressed with the factor in samples of this tissue

Co-expressed genes (299):
SIK2, LPL, PDE4D, NFIL3, RP11-712L6.8, AP000925.2, SLC16A7, ACSL1, RP1-27C22.1, PLIN5, PEG3, PDK1, FCF1P5, RP11-813P10.1, AC002366.3, KLF9, FGF10, AFF4, DNAJC27, LONRF2, PLIN4, ACACB, LPIN1, RP1-206D15.5, ZNF750,
AOC4P, NEURL1B, AOC3, RHOU, ADAMTS9, DYNC2I1, RP11-549L6.2, RPS16P5, LEP, ALDH1L1, PER1, MCF2L, OFD1P6Y, ENPEP, NAMPT, KLHL15, ACSS3, KCNIP2, PTGER3, ADCY1, CPEB4, BCL6, LBP, CBLB, IRX6,
HIPK3, PPP1R1A, HSPD1P11, APOLD1, HIPK2, REDIC1, GPD1, SEPTIN14P21, PLIN1, SLC1A3, MLXIPL, AF121897.4, YBX2, RP11-456J20.2, STON1, EDNRB, TIMP4, RP11-708L7.9, CNTFR, CIDEC, S100B, SIK1, ITIH5, PALM2AKAP2, PCK1,
ADIPOQ, PIK3AP1, ADAMTS4, KRT222, SAMD8, CTD-2183H9.7, LRRC25, PDE8A, GLUL, ATXN7, PLCL2, RP11-747H7.1, SOS1, WNK1, RBP4, ABCD2, ASTN1, SLC2A4, TF, ADGB, NCOA1, QKI, MTND2P15, SLC5A9, PCNX1,
OFD1P4Y, F13A1, RP11-571F15.2, ARHGAP26, KLB, MTND4LP9, TAPT1, RPS20P22, RREB1, DNHD1, LRRTM2, HP, RETN, RETREG1, TTBK2, MTATP6P23, TBCAP2, NEXMIF, MRC1, TMEM236, EGLN3, DGAT2, GRIK3, FNIP2, MIMS1,
ZBTB21, AKAP13, SAA2, NR4A3, RBMS1, SAA1, BMPR1AP1, AC005105.2, CRYBG3, ABRA, CTB-50L17.14, MESTP1, ADAMTS19, KCNQ1, CA3, LILRB5, VSTM4, SAMD4A, LILRA1, APOL6, TRARG1, SLC19A2, SORBS1, SETD5, GPAM,
SLC19A3, DYRK1A, RAB21, PIGA, CTD-2010I16.1, LILRA3, ABCC6, SLC2A5, LGI2, LGALS12, PLAAT5, FCGBP, FAM13A, GAPDHP54, FILIP1, PLIN2, DRD5, C7, DGKD, SGK2, NRAP, FOXP2, RP11-632K20.7, C11orf96, ANGPTL3,
LARGE1, STOX2, DTX1, ADGRL3, NTRK2, RP11-404G16.2, MTARC1, THRSP, MYO18B, C9orf72, HK2, MARK3, DEFB132, KAT6A, DCLK1, SBF2, DDX43P1, HECA, RP11-317F20.2, NR2C2, AKR1D1P1, SIGLEC7, UBAP1L, ITGA9, JPH1,
IPMK, MYO16, VPS13D, IGF1, RP11-93H12.3, LVRN, PPTC7, CRTC3, AGFG1, GALNT17, SCAND2P, RP11-188C12.2, TRIM63, IRS2, TMEM132C, UCP1, PDZD2, RP11-2H8.4, C8orf34, RP11-157K17.5, LGALS8, ANGPTL8, PANK3, PDK4, SYNE3,
PTPRT, ELL2, KLF15, CRISPLD2, PDE1B, CHD1, KCNE1, HIPK1, CDIN1, RP11-680L20.1, RP1-302D9.5, TET1, TET2, KCNK3, NR4A1, HMBOX1, ALG9, STRN, ARIH1, ATP8B4, AKAP19, ASH1L, CDO1, GTF2IP7, MUC20,
SPRY1, TSHZ2, CSRP3, RP11-568G11.4, HSPE1P13, KIAA1958, HEYL, RPS12P5, ALDH6A1, ATXN2, PDE7A, SPIDR, USP37, KBTBD12, RP11-484L7.2, GLP2R, RET, SETP6, LRRC2, REV3L, MED13L, RGMA, RP11-648O15.1, TMEM170B, RP11-507D14.4,
AQP7, GTF2IRD2, GATM, NANOGP3, PKP2, RBMS1P1, CHL1, OFD1P7Y, LRCH3, SLED1, NDRG2, RRAGD, CTNND2, ZBTB16, ATP1A2, ZNF654, PPARGC1A, RNF150, COL6A6, INSR, CD209, ADRB3, PPARG, SPARCL1
